tube morphogenesis
Homo sapiens, Harmonizome dataset GO Biological Process Annotations 2015

The process in which the anatomical structures of a tube are generated and organized. Epithelial and endothelial tubes transport gases, liquids and cells from one site to another and form the basic structure of many organs and tissues, with tube shape and organization varying from the single-celled excretory organ in Caenorhabditis elegans to the branching trees of the mammalian kidney and insect tracheal system. (Gene Ontology, GO_0035239)

Link: http://amigo.geneontology.org/amigo/term/GO:0035239
Set type: biological process

Genes (228):
SALL1, PAX8, WNT6, CD44, GDF7, CCM2, VDR, SETDB2, WNT5A, NCOA3, DLG1, RYR2, NDRG4, NRAS, LRP5, KLHL3, PRKX, CITED1, EGF, PSEN1, PITX2, HAND1, TP73, PML, IHH,
IFT52, GNA13, CHD7, TBX1, SFRP5, PGF, FOXC2, FOXA2, SMO, SOX18, CTNNB1, DCHS1, TBX20, PPP1CA, SOX10, SRC, SLIT2, LBX1, BMP2, LEF1, RSPO2, SRF, FGF2, BMP4, RBM15,
HOXA11, NFATC4, HHEX, BBS4, GATA6, DAG1, MET, HHIP, GDF2, SFRP1, TGFBR2, HOXD11, NPHP3, PKD1, IFT172, LGR4, PDPN, SMAD3, PAK1, LRP6, FOXN4, STK4, NODAL, EPHA2, SIX1,
MKKS, MEF2C, FOXH1, CTNNBIP1, CSF1, MKS1, CXCR2, ACVR1, GPC3, WNT4, AGT, C2CD3, TULP3, PXN, CXCR4, HNF1B, BBS7, KRAS, NRP1, CTSZ, RDH10, NR4A3, CCL11, TEAD2, ZEB1,
FOXA1, NPNT, EGFR, OSR1, SHH, FLT1, STRA6, TBX3, MYCN, HOXA5, LHX1, NKX2-1, NR3C1, CCDC40, SEMA3E, HES5, HES1, BCL2, FGF3, ZIC3, ILK, TP63, PHB2, SLC12A2, WT1,
PLXND1, NOTCH4, SOX8, RBPJ, TCF21, ESR1, FAT4, GLI1, DNAAF1, MYC, KDR, SCRIB, NKX2-5, MEGF8, SFRP2, GATA3, DNAAF19, ENG, TIMELESS, MICAL2, OVOL2, CXCL12, FGFR3, LAMA5, AREG,
PSPN, FOXF1, YAP1, MESP1, ARL13B, BTRC, IFT57, ACVRL1, SOX17, GBX2, VANGL2, GDNF, PTCH1, WNT3A, HRAS, AHI1, WNT1, PRKD2, GLI2, DDR1, MSX2, CSF1R, CSNK2B, MIB1, PKD2,
FGFR2, NOTCH1, BBS5, GJA1, EDN1, ADAMTS16, BMP7, LAMA1, TGFB1, ETV4, FGF8, CCDC39, EYA1, WNK4, EPHB3, NTN1, HAND2, WNT9B, MMP14, PBX1, SOX9, B4GALT1, VEGFA, NRARP, DLL4,
NFATC3, IGF1, COL4A1, SUFU, GZF1, WNT11, GREM1, CLIC4, RASIP1, EDNRA, SEMA5A, DLL1, STIL, ID2, PGR, MED1, DICER1, HIF1A, NKX3-1, DLG5, SOX2, GATA4, MTSS1, FGF10, SMAD4,
TACSTD2, PAX2, GLI3
